# positive regulation of synapse pruning (GO:1905808)

Organism: Mus musculus
Source: miEAA, GO Annotations indirect mature

microRNAs (1):
- mmu-miR-34a-5p
